secondary cell septum absent from cell during vegetative growth
Schizosaccharomyces pombe, PomBase single-locus phenotype annotations

A cell phenotype observed in the vegetative growth phase of the life cycle in which the cell does not contain a detectable secondary cell septum.

Identifier: FYPO:0003204
Synonyms: absent secondary cell septum during vegetative growth; secondary septum absent from cell during vegetative growth
Parent terms: is a aseptate; is a abnormal septum during vegetative growth

Genes whose perturbation gives this phenotype (1):
- bgs4 (cell wall and secondary septum 1,6 branched 1,3-beta-glucan synthase catalytic subunit Bgs4): bgs4+ (wild_type, Knockdown, microscopy) PMID:24165938
